mitotic cohesin complex
Canis lupus familiaris, Gene Ontology annotations

A cohesin complex that mediates sister chromatid cohesion during mitosis; has a subunit composition distinct from that of the meiotic cohesin complex.

Identifier: GO:0030892
Parent terms: is a cohesin complex
Aspect: cellular component
Evidence codes: IBA biological aspect of ancestor; IEA electronic annotation

Genes annotated directly (2):
- SGO1 (shugoshin 1): part of, IBA
- SGO2 (shugoshin 2): part of, IBA; IEA

Genes annotated directly: part of, IEA (4):
- RAD21 (RAD21 cohesin complex component)
- SMC3 (structural maintenance of chromosomes 3)
- STAG2 (STAG2 cohesin complex component)
- SMC1A (structural maintenance of chromosomes 1A)
